# par-5

Organism: Caenorhabditis elegans
Source: WormEnrichr library Gene Interaction Hubs BioGRID 2018
Set type: interaction partners of the named gene

Genes (11):
- sos-1 (Son of sevenless homolog)
- let-23 (Receptor tyrosine-protein kinase let-23;receptor protein-tyrosine kinase)
- clk-2 (Telomere length regulation protein clk-2)
- sem-5 (Sex muscle abnormal protein 5)
- egl-15 (Myoblast growth factor receptor egl-15;receptor protein-tyrosine kinase)
- bar-1 (Beta-catenin/armadillo-related protein 1)
- let-756 (Protein let-756)
- ksr-1 (Kinase suppressor of Ras A)
- sma-6 (Serine/threonine-protein kinase receptor sma-6)
- let-60 (Ras protein let-60)
- daf-2 (Insulin-like receptor subunit beta;Protein kinase domain-containing protein;receptor protein-tyrosine kinase)
